Relations of Homo sapiens CCR9 in MSigDB transcription factor motif sets, through Pathway Commons

CCR9 has its expression controlled by JUN; NKX2-1; PAX4.